Transcription factor: Tbl1x (transducin beta like 1 X-linked)
Species: Mus musculus
Database: TransmiR v3, ChIP-seq

Level 1: binding at a predicted promoter (73):
- mmu-mir-101c
- mmu-mir-106b
- mmu-mir-1195
- mmu-mir-1199
- mmu-mir-12182
- mmu-mir-12196
- mmu-mir-1231
- mmu-mir-1258
- mmu-mir-135b
- mmu-mir-141
- mmu-mir-149
- mmu-mir-15a
- mmu-mir-16-1
- mmu-mir-1892
- mmu-mir-1905
- mmu-mir-1934
- mmu-mir-1970c
- mmu-mir-1983
- mmu-mir-200c
- mmu-mir-25
- mmu-mir-28a
- mmu-mir-3063
- mmu-mir-3069
- mmu-mir-3073a
- mmu-mir-3095
- mmu-mir-3099
- mmu-mir-322
- mmu-mir-33
- mmu-mir-351
- mmu-mir-483
- mmu-mir-503
- mmu-mir-5104b
- mmu-mir-5113
- mmu-mir-5119
- mmu-mir-5124a
- mmu-mir-6347
- mmu-mir-6369
- mmu-mir-6417
- mmu-mir-6546
- mmu-mir-675
- mmu-mir-688
- mmu-mir-6926
- mmu-mir-6927
- mmu-mir-6930
- mmu-mir-6933
- mmu-mir-6940
- mmu-mir-6941
- mmu-mir-6951
- mmu-mir-6956
- mmu-mir-6957
- mmu-mir-6973a
- mmu-mir-6990
- mmu-mir-6998
- mmu-mir-700
- mmu-mir-7001
- mmu-mir-7003
- mmu-mir-7017
- mmu-mir-7019
- mmu-mir-7023
- mmu-mir-7027
- mmu-mir-7032
- mmu-mir-7044
- mmu-mir-7048
- mmu-mir-7079
- mmu-mir-7118
- mmu-mir-7212
- mmu-mir-7682
- mmu-mir-8090
- mmu-mir-8091
- mmu-mir-8096
- mmu-mir-8120
- mmu-mir-93
- mmu-mir-9718

Level 2: binding at a promoter supported by high-throughput data (35):
mmu-mir-693, mmu-mir-291b, mmu-mir-335, mmu-mir-7213, mmu-mir-290a, mmu-mir-7052, mmu-mir-6898, mmu-mir-1958, mmu-mir-7670, mmu-mir-6418, mmu-mir-6964, mmu-mir-6921, mmu-mir-6911, mmu-mir-7050, mmu-mir-1929, mmu-mir-293, mmu-mir-7237, mmu-mir-294, mmu-mir-692-1, mmu-mir-6922, mmu-mir-6904, mmu-mir-3075, mmu-mir-207, mmu-mir-7663, mmu-mir-1198,
mmu-mir-291a, mmu-mir-8114, mmu-mir-8100, mmu-mir-7687, mmu-mir-6983, mmu-mir-292a, mmu-mir-664, mmu-mir-6984, mmu-mir-295, mmu-mir-5122
